SLC16A13 (Homo sapiens): relations recorded in MSigDB transcription factor motif sets

SLC16A13 has its expression controlled by ESR1; ESRRA; ETS2; MEF2A; NRF1; SP1; SPI1; TP53.